D-2-hydroxyglutaric aciduria 2
Rattus norvegicus, Alliance of Genome Resources disease annotations

A D-2-hydroxyglutaric aciduria that has material basis in heterozygous mutation in IDH2 on 15q26.1.

Identifier: DOID:0111352
Synonyms: D2HGA2; IDH2-RELATED CONDITION
Parent terms: is a D-2-hydroxyglutaric aciduria; is a autosomal dominant disease
Evidence codes: IEA electronic annotation

Associated genes (1):
- Idh2 (isocitrate dehydrogenase (NADP(+)) 2): implicated via orthology, IEA based on IDH2 (Hsa)
